# regulation of transcription from rna polymerase ii promoter involved in myocardial precursor cell differentiation

Organism: Homo sapiens
Source: Harmonizome dataset GO Biological Process Annotations 2015
Set type: biological process

Any process that modulates the frequency, rate or extent of transcription from an RNA polymerase II promoter that contributes to the differentiation of a myocardial precursor cell. (Gene Ontology, GO_0003256)

Genes (7):
TBXT, MYOCD, NOTCH1, TBX2, GREM1, SRF, RBPJ

Link: http://amigo.geneontology.org/amigo/term/GO:0003256
